# pyridoxal kinase activity

Organism: Gallus gallus
Source: Gene Ontology annotations
Aspect: molecular function
Evidence codes: IBA biological aspect of ancestor; IEA electronic annotation

Catalysis of the reaction: ATP + pyridoxal = ADP + pyridoxal 5'-phosphate.

Genes annotated directly (1):
- PDXK (pyridoxal (pyridoxine, vitamin B6) kinase): enables, IEA; IBA

Identifier: GO:0008478
Parent terms: is a kinase activity; is a phosphotransferase activity, alcohol group as acceptor
